myoclonic dystonia
Homo sapiens, Alliance of Genome Resources disease annotations

A dystonia that is characterized by myoclonic jerks affecting mostly proximal muscles and dystonia, usually torticollis or writer's cramp, that typically responds to alcohol and has onset in the first or second decade of life.

Identifier: DOID:0090033
Synonyms: alcohol-responsive dystonia; hereditary essential myoclonus; myoclonus-dystonia; myoclonus-dystonia syndrome
Parent terms: is a dystonia
Child terms with annotated genes: myoclonic dystonia 34 (1); myoclonic dystonia 11 (1); myoclonic dystonia 26 (1)
Evidence codes: IEA electronic annotation

Associated genes (3):
- KCTD17 (potassium channel tetramerization domain containing 17): implicated via orthology, IEA based on inc (Dme)
- KCTD2 (potassium channel tetramerization domain containing 2): implicated via orthology, IEA based on inc (Dme)
- KCTD5 (potassium channel tetramerization domain containing 5): implicated via orthology, IEA based on inc (Dme)

Further genes annotated to more specific terms (2):
- KCNN2 (potassium calcium-activated channel subfamily N member 2)
- SGCE (sarcoglycan epsilon)
